Curated Gene Ontology annotations of one organism
Evidence codes: ISS sequence or structural similarity

cell surface (cellular component, GO:0009986)
- groEL2 (Chaperonin GroEL 2): located in, ISS

alpha,alpha-trehalose-phosphate synthase (GDP-forming) activity (molecular function, GO:0047260)
- otsA (Trehalose-6-phosphate synthase): enables, ISS

alpha,alpha-trehalose-phosphate synthase (UDP-forming) activity (molecular function, GO:0003825)
- otsA: enables, ISS

glycerol kinase activity (molecular function, GO:0004370)
- glpK (Glycerol kinase): enables, ISS

protein homodimerization activity (molecular function, GO:0042803)
- pheA (Prephenate dehydratase): enables, ISS

carbohydrate phosphorylation (biological process, GO:0046835)
- mak (Maltokinase): involved in, ISS

glycerol metabolic process (biological process, GO:0006071)
- glpK: involved in, ISS

trehalose biosynthetic process (biological process, GO:0005992)
- mak: involved in, ISS

Organism: Mycolicibacterium gilvum PYR-GCK
